# Myoepithelial cell:Salivary Gland

Organism: Homo sapiens
Source: Enrichr library CellMarker Augmented 2021
Set type: marker genes of a cell type
Resource: http://biocc.hrbmu.edu.cn/CellMarker/

Genes (100):
KRT14, UACA, PLS3, SRPX2, SMN1, SNAI2, ANXA2, ADAMTS12, DSC3, SERPINB7, CSNK1A1, AJUBA, MMP14, CLCA2, SNX7, CD109, AFAP1L1, ARSI, P3H2, FN1, WWTR1, COL5A2, BNC1, PDPN, LAMC2,
RAI14, PTPN14, KRT16, EDNRA, OSMR, FSTL1, PALLD, TUBB6, ITGA2, ADGRF4, TNC, VEGFC, NXN, GNG12, COL12A1, DCBLD2, EPHA2, CAV2, LAMB1, COL4A6, CAV1, CD276, LAMC1, S100A16, ADAM9,
GLI3, ITGAV, SRPX, MFAP2, CALU, LIMA1, TWSG1, KRT6A, ITGB1, PLAU, F3, FST, CHST3, EFEMP1, COL4A1, ANTXR1, MYO1B, GJA1, PTHLH, MET, TMTC3, NTF4, FBLIM1, TP63, TPBG,
PDLIM4, ARSJ, EGFR, CTTNBP2NL, LOX, WNT5A, FAM114A1, FZD6, COL4A2, PPIC, GPX8, EHD2, KRT17, FRMD6, SERPINH1, RND3, TFPI2, MMP2, CLDN1, YAP1, S100A2, SERPINE1, HAS2, LRIG3, COL1A1
